Organism: Drosophila melanogaster
Source: Gene Ontology annotations
Aspect: molecular function
Evidence codes: IEA electronic annotation

Genes annotated directly (1):
- Ssadh: enables, IEA

GO term: succinate-semialdehyde dehydrogenase [NAD(P)+] activity
Catalysis of the reaction: succinate semialdehyde + NAD(P)+ + H2O = succinate + NAD(P)H + H+.
Identifier: GO:0009013
Parent terms: is a oxidoreductase activity, acting on the aldehyde or oxo group of donors, NAD or NADP as acceptor
Child terms with annotated genes: succinate-semialdehyde dehydrogenase (NAD+) activity (1)
